# positive regulation of mitotic nuclear division

Organism: Drosophila melanogaster
Source: Gene Ontology annotations
Aspect: biological process
Evidence codes: IMP mutant phenotype

Any process that activates or increases the frequency, rate or extent of mitosis.

Genes annotated directly (3):
- Mgtor (Megator): involved in, IMP PMID:15356261
- dpn (deadpan): involved in, IMP PMID:10660675
- Mms19 (Mms19): involved in, IMP PMID:29361561

Further genes annotated to more specific terms (9):
sgg, Cdc16, Lis-1, Cdc23, lmgA, APC7, vih, Invadolysin, ida

Identifier: GO:0045840
Synonyms: positive regulation of mitosis; up regulation of mitosis; up-regulation of mitosis; upregulation of mitosis
Parent terms: is a regulation of mitotic nuclear division; is a positive regulation of nuclear division; is a positive regulation of cell cycle process
Regulates: positively regulates mitotic nuclear division
Child terms with annotated genes: positive regulation of mitotic metaphase/anaphase transition (9)
